# NR2F6 (nuclear receptor subfamily 2 group F member 6) (part 1 of 5)

Organism: Homo sapiens
Source: GTRD 20.06
Method: at least one ChIP-seq meta-cluster of the factor in the promoter, -1000 to +100 bp from the transcription start site

Bound genes (12222):
A1BG, A1CF, A2M, AAAS, AACS, AADACP1, AADAT, AAGAB, AAK1, AAMDC, AANAT, AAR2, AARS1, AARS2, AARSD1, AASDH, AASS, AATBC, AATF, ABALON, ABCA1, ABCA10, ABCA15P, ABCA17P, ABCA2,
ABCA3, ABCA4, ABCA5, ABCA7, ABCA9, ABCA9-AS1, ABCB10, ABCB7, ABCB8, ABCB9, ABCC11, ABCC12, ABCC2, ABCC3, ABCC4, ABCC6, ABCC6P1, ABCC6P2, ABCD1, ABCD3, ABCD4, ABCE1, ABCF1, ABCF2, ABCF3,
ABCG1, ABCG5, ABCG8, ABHD10, ABHD11, ABHD12, ABHD13, ABHD14A, ABHD14A-ACY1, ABHD14B, ABHD16A, ABHD17A, ABHD17B, ABHD18, ABHD2, ABHD3, ABHD4, ABHD8, ABI1, ABI2, ABL1, ABLIM2, ABR, ABRAXAS2, ABT1,
ABTB1, ABTB2, AC000035.1, AC002128.2, AC002310.2, AC002310.4, AC002470.1, AC004069.1, AC004156.1, AC004233.1, AC004233.2, AC004241.4, AC004597.1, AC004771.3, AC004803.1, AC004832.4, AC004839.2, AC004895.1, AC004908.2, AC005008.2, AC005154.4, AC005224.1, AC005229.4, AC005280.1, AC005304.1,
AC005329.2, AC005332.4, AC005537.1, AC005586.2, AC005606.2, AC005632.3, AC005696.1, AC005703.1, AC005753.1, AC005759.1, AC005779.1, AC005785.1, AC005823.2, AC005828.3, AC005828.4, AC005920.1, AC005920.4, AC005921.2, AC005972.1, AC005972.3, AC006064.1, AC006076.1, AC006116.9, AC006435.1, AC006449.2,
AC006449.6, AC006483.2, AC007114.2, AC007405.3, AC007638.1, AC007655.1, AC007663.3, AC007731.3, AC007881.3, AC007950.2, AC007991.3, AC007993.2, AC008035.1, AC008060.2, AC008080.2, AC008121.2, AC008434.1, AC008440.3, AC008443.3, AC008443.4, AC008572.1, AC008581.1, AC008592.2, AC008608.2, AC008667.1,
AC008667.4, AC008686.1, AC008735.2, AC008738.1, AC008738.5, AC008738.6, AC008750.5, AC008761.2, AC008763.1, AC008764.6, AC008875.1, AC008897.2, AC009087.1, AC009093.2, AC009093.4, AC009126.1, AC009133.4, AC009163.7, AC009269.5, AC009309.1, AC009403.2, AC009407.1, AC009505.1, AC009509.2, AC009570.1,
AC009720.1, AC009812.1, AC009961.1, AC010205.1, AC010245.2, AC010271.2, AC010319.3, AC010327.5, AC010333.3, AC010335.1, AC010336.1, AC010336.2, AC010504.1, AC010719.1, AC010761.5, AC010761.6, AC010907.2, AC010976.1, AC010997.3, AC010997.5, AC011374.1, AC011445.2, AC011450.1, AC011462.2, AC011466.3,
AC011468.5, AC011511.3, AC011586.1, AC011603.3, AC011676.4, AC011731.1, AC011815.1, AC012313.7, AC012313.9, AC012358.3, AC012366.1, AC012409.1, AC012485.1, AC012485.2, AC012506.2, AC012511.1, AC012615.1, AC012615.4, AC012676.3, AC013394.1, AC013546.1, AC013565.3, AC013726.1, AC013762.1, AC015660.2,
AC015802.4, AC015802.5, AC015813.1, AC015813.4, AC015849.2, AC015912.1, AC015912.3, AC015917.2, AC015936.2, AC016027.1, AC016405.2, AC016722.3, AC016738.1, AC016773.1, AC016831.1, AC016831.5, AC016876.3, AC017083.1, AC017104.3, AC018521.2, AC018521.6, AC018553.2, AC018653.1, AC018761.1, AC018761.2,
AC019254.1, AC019349.1, AC020558.1, AC020656.1, AC020765.2, AC020891.2, AC020908.3, AC020910.5, AC020931.1, AC020978.4, AC021016.3, AC021549.1, AC021594.2, AC021785.1, AC021860.1, AC022146.2, AC022154.1, AC022182.1, AC022201.2, AC022400.4, AC022498.1, AC022509.4, AC022511.1, AC022613.2, AC022784.3,
AC023137.1, AC023300.1, AC023509.3, AC023790.2, AC023906.3, AC024267.6, AC024575.1, AC025048.1, AC025165.4, AC025165.5, AC025259.1, AC025262.1, AC025287.2, AC025370.1, AC025437.4, AC025766.1, AC026191.1, AC026202.2, AC026202.3, AC026401.1, AC026458.2, AC026461.3, AC026471.4, AC026691.1, AC026726.1,
AC026780.2, AC026803.2, AC027045.2, AC027601.3, AC027644.3, AC027682.5, AC027801.1, AC034102.3, AC040914.1, AC044849.1, AC048341.2, AC051619.6, AC051619.8, AC055716.3, AC055717.2, AC063962.1, AC063976.1, AC064801.1, AC064807.3, AC067930.1, AC068205.1, AC068205.2, AC068418.1, AC068473.5, AC068580.1,
AC068675.1, AC068724.1, AC068790.3, AC068831.6, AC068888.2, AC068987.2, AC069120.1, AC069287.3, AC073046.1, AC073263.2, AC073283.2, AC073333.1, AC073389.1, AC073508.3, AC073655.1, AC073842.1, AC073842.2, AC073896.4, AC073957.1, AC074044.1, AC074050.2, AC074212.1, AC074286.1, AC074327.1, AC074344.2,
AC078846.1, AC078850.2, AC078880.4, AC078962.3, AC079305.1, AC079305.3, AC079336.1, AC080013.5, AC082651.4, AC083843.2, AC083900.1, AC084018.1, AC084018.2, AC084036.1, AC084125.1, AC084211.1, AC084781.2, AC084864.1, AC084871.1, AC087190.2, AC087222.1, AC087239.1, AC087257.1, AC087286.1, AC087289.2,
AC087289.5, AC087521.3, AC087623.2, AC087854.1, AC090229.1, AC090527.3, AC090607.5, AC090826.2, AC090844.2, AC091045.1, AC091053.2, AC091133.1, AC091133.3, AC091167.5, AC091179.1, AC091212.1, AC091979.2, AC092068.1, AC092119.2, AC092120.1, AC092431.1, AC092675.2, AC092720.1, AC092807.3, AC092941.1,
AC092941.2, AC092944.1, AC093072.1, AC093424.1, AC093512.1, AC093627.3, AC093732.1, AC093766.1, AC093904.1, AC095057.2, AC096649.1, AC096759.2, AC096920.1, AC097358.2, AC097381.3, AC097532.2, AC097641.2, AC098934.4, AC099343.2, AC099508.1, AC099508.2, AC099518.6, AC099524.1, AC099541.1, AC100778.1,
AC100778.3, AC100788.1, AC100791.1, AC100830.2, AC100835.1, AC103563.2, AC103702.1, AC103724.3, AC103925.1, AC103952.1, AC104389.2, AC104534.1, AC104662.2, AC104695.4, AC105137.2, AC105429.1, AC105935.2, AC106028.2, AC106799.1, AC106874.1, AC107884.2, AC108058.1, AC108134.2, AC108134.3, AC108488.1,
AC108868.2, AC109454.2, AC109460.4, AC109597.2, AC110285.5, AC110285.6, AC110769.2, AC110792.2, AC111149.2, AC111182.1, AC112721.2, AC112907.1, AC114401.1, AC114489.1, AC114730.1, AC114803.1, AC114956.3, AC116025.2, AC116036.2, AC116351.2, AC118553.1, AC118658.1, AC118755.2, AC119427.1, AC119677.1,
AC120024.1, AC120498.9, AC121761.2, AC123595.2, AC123912.2, AC124067.4, AC124276.1, AC124861.1, AC125494.3, AC125603.1, AC125603.3, AC126763.1, AC126773.6, AC127002.2, AC127024.2, AC127024.3, AC127496.6, AC128709.1, AC128709.3, AC130343.2, AC131235.3, AC133550.3, AC133552.5, AC133919.2, AC134043.2,
AC134312.6, AC134349.1, AC134772.1, AC135050.5, AC135166.1, AC135178.4, AC136443.3, AC136475.2, AC136618.1, AC137579.1, AC137590.2, AC138512.1, AC139149.1, AC139530.1, AC140118.1, AC142472.1, AC145207.7, AC145285.2, AC145285.3, AC211476.2, AC233280.1, AC233992.3, AC241644.1, AC243547.2, AC243585.2,
AC243960.1, AC243965.2, AC244453.2, AC245014.1, AC245014.3, AC245052.1, AC245140.2, AC254629.1, ACAA1, ACAA2, ACACA, ACACB, ACAD10, ACAD11, ACAD8, ACAD9, ACADM, ACADS, ACADSB, ACAP1, ACAP3, ACAT1, ACAT2, ACBD3, ACBD4,
ACBD5, ACBD7, ACE, ACE2, ACE2-DT, ACER2, ACER3, ACHE, ACIN1, ACKR2, ACLY, ACO1, ACO2, ACOT2, ACOT6, ACOT7, ACOT8, ACOX1, ACOX2, ACOX3, ACP1, ACP2, ACP5, ACRBP, ACSF2,
ACSF3, ACSL3, ACSL5, ACSL6, ACSL6-AS1, ACSM1, ACSM2A, ACSM2B, ACSM3, ACSS1, ACSS2, ACSS3, ACTB, ACTG1, ACTL6B, ACTMAP, ACTN1, ACTN1-DT, ACTN4, ACTR10, ACTR3, ACTR3B, ACTR3C, ACTR6, ACTR8,
ACVR1, ACVR1C, ACVR2A, ACVRL1, ACY1, ACY3, ACYP1, ACYP2, AD000671.3, ADA, ADAM11, ADAM15, ADAM28, ADAM29, ADAM8, ADAMTS3, ADAMTS7P4, ADAMTSL2, ADAMTSL4, ADAMTSL5, ADAP1, ADAP2, ADAR, ADAT1, ADAT2,
ADAT3, ADCK1, ADCK5, ADCY10, ADCY7, ADCY9, ADD1, ADD3, ADGRA2, ADGRA3, ADGRB3, ADGRE5, ADGRF3, ADGRG1, ADGRG3, ADGRG6, ADGRG7, ADGRL1, ADGRL1-AS1, ADH4, ADH6, ADHFE1, ADIPOR1, ADISSP, ADK,
ADM2, ADNP, ADORA2A, ADORA3, ADPGK, ADPRH, ADPRHL1, ADPRM, ADPRS, ADRA1D, ADRA2A, ADRM1, ADSL, ADSS1, AEBP2, AEN, AF111169.2, AF129075.2, AFAP1, AFDN, AFF1, AFF4, AFF4-DT, AFG1L, AFG2A,
AFG2B, AFG3L1P, AFG3L2, AFMID, AFP, AFTPH, AGAP1, AGAP1-IT1, AGAP2-AS1, AGAP3, AGBL5, AGBL5-AS1, AGFG1, AGFG2, AGGF1, AGK, AGK-DT, AGL, AGMAT, AGO1, AGO2, AGO3, AGPAT1, AGPAT3, AGPAT5,
AGPS, AGPS-DT, AGRP, AGT, AGXT, AHCTF1, AHCYL1, AHCYL2, AHDC1, AHI1, AHI1-DT, AHNAK, AHRR, AHSA2P, AHSG, AHSP, AIF1L, AIFM1, AIFM2, AIFM3, AIG1, AIG1P1, AIM2, AIMP2, AIP,
AJ003147.1, AJ003147.2, AJ009632.2, AJAP1, AJUBA, AK2, AK3, AK4, AK6, AK7, AKAIN1, AKAP1, AKAP1-DT, AKAP10, AKAP17A, AKAP19, AKAP2, AKAP3, AKAP7, AKAP8, AKAP9, AKIRIN1, AKR1B1, AKR1C1, AKR1C4,
AKR1D1, AKR7A2, AKT1, AKT1S1, AKT2, AKTIP, AL008718.2, AL008729.2, AL008733.1, AL020996.1, AL020997.2, AL021578.1, AL021878.2, AL022328.1, AL023693.1, AL023803.3, AL023806.1, AL023881.1, AL031274.1, AL031275.1, AL031432.3, AL031587.3, AL031600.2, AL031665.2, AL033379.1,
AL034428.1, AL034548.1, AL049748.1, AL049775.2, AL049780.2, AL049874.3, AL050320.1, AL050404.1, AL078587.1, AL096814.1, AL109933.1, AL109945.1, AL109976.1, AL117332.1, AL117335.1, AL117348.1, AL117378.2, AL117379.1, AL118558.3, AL121761.1, AL121796.1, AL121890.3, AL132657.2, AL132711.1, AL132801.1,
AL132857.1, AL133299.1, AL133346.1, AL133396.2, AL133410.1, AL133481.1, AL133551.1, AL136141.1, AL136301.1, AL136985.2, AL137796.1, AL137798.2, AL137802.2, AL137856.1, AL138760.1, AL138762.1, AL138767.1, AL138831.1, AL138831.2, AL139035.1, AL139120.1, AL139124.1, AL139230.1, AL139246.4, AL139288.1,
AL139317.1, AL139384.2, AL139412.1, AL157371.1, AL157400.3, AL157400.5, AL157414.1, AL157904.1, AL158151.3, AL158152.2, AL158847.1, AL160006.1, AL160035.1, AL160291.1, AL160313.1, AL160408.2, AL161668.1, AL161668.4, AL161669.1, AL161785.2, AL161785.3, AL161891.1, AL161937.1, AL162231.2, AL162274.1,
AL162391.1, AL162591.2, AL163953.1, AL353581.1, AL353708.1, AL353708.3, AL353747.2, AL353801.3, AL354674.1, AL354861.3, AL354892.1, AL354892.2, AL355001.2, AL355303.1, AL355310.3, AL355483.1, AL355803.1, AL355870.1, AL356017.1, AL356309.1, AL356309.2, AL356310.1, AL356414.1, AL356488.2, AL356652.1,
AL356753.1, AL357033.3, AL357140.2, AL357314.1, AL357552.2, AL358115.1, AL358472.4, AL358613.2, AL358933.1, AL359182.1, AL359710.1, AL359711.2, AL359878.1, AL360012.1, AL360268.1, AL360268.2, AL360270.3, AL365295.1, AL365356.3, AL365356.4, AL365436.2, AL390195.1, AL390294.1, AL390719.2, AL392046.1,
AL392086.1, AL445190.1, AL450267.1, AL450468.2, AL451085.1, AL451137.2, AL451164.1, AL499627.1, AL513165.1, AL513211.1, AL513314.1, AL513320.1, AL583722.2, AL589990.1, AL590133.1, AL590666.1, AL590787.1, AL591222.1, AL592146.1, AL592402.1, AL592431.1, AL596094.1, AL606468.1, AL627171.1, AL627230.4,
AL645941.1, AL645941.3, AL683813.1, AL691403.2, AL731577.1, AL731684.1, AL807740.1, AL807752.2, AL807752.5, AL807757.2, AL844908.2, AL928921.1, ALAD, ALAS1, ALB, ALCAM, ALDH16A1, ALDH18A1, ALDH1A1, ALDH1A2, ALDH1B1, ALDH1L1, ALDH1L1-AS2, ALDH2, ALDH3A1,
ALDH3A2, ALDH3B1, ALDH3B2, ALDH4A1, ALDH5A1, ALDH7A1, ALDH9A1, ALDOA, ALDOC, ALG1, ALG10, ALG10B, ALG11, ALG13, ALG14, ALG1L1P, ALG1L9P, ALG2, ALG3, ALG5, ALG8, ALKBH1, ALKBH2, ALKBH3-AS1, ALKBH4,
ALKBH5, ALKBH6, ALKBH7, ALMS1, ALOX12B, ALOX12P2, ALOX15, ALOXE3, ALPK2, ALPL, ALYREF, AMACR, AMBP, AMBRA1, AMD1, AMDHD1, AMDHD2, AMER1, AMFR, AMH, AMN, AMN1, AMOTL2, AMPD2, AMT,
AMZ2P1, ANAPC10, ANAPC11, ANAPC15, ANAPC16, ANAPC2, ANAPC5, ANAPC7, ANG, ANGEL1, ANGPTL1, ANGPTL8, ANK2, ANKAR, ANKDD1B, ANKEF1, ANKIB1, ANKLE2, ANKMY2, ANKRA2, ANKRD1, ANKRD11, ANKRD11-AS2, ANKRD13A, ANKRD13C,
ANKRD13C-DT, ANKRD13D, ANKRD16, ANKRD17, ANKRD19P, ANKRD2, ANKRD20A5P, ANKRD23, ANKRD24, ANKRD28, ANKRD34C-AS1, ANKRD36, ANKRD36B, ANKRD36C, ANKRD37, ANKRD39, ANKRD40, ANKRD42, ANKRD42-DT, ANKRD44, ANKRD46, ANKRD52, ANKRD55, ANKRD55-AS1, ANKRD65,
ANKRD9, ANKS3, ANKS4B, ANKS6, ANKZF1, ANO1, ANO3, ANO7, ANO8, ANO9, ANP32A, ANP32E, ANTXR1, ANXA11, ANXA2, ANXA4, ANXA5, ANXA9, AOC4P, AOPEP, AOX1, AP000347.2, AP000350.5, AP000474.1, AP000640.1,
AP000769.2, AP000842.1, AP000894.4, AP000936.1, AP000944.1, AP001046.1, AP001062.2, AP001107.5, AP001160.2, AP001160.3, AP001178.1, AP001180.2, AP001267.4, AP001269.4, AP001363.2, AP001412.1, AP001432.1, AP001437.1, AP001439.1, AP001453.1, AP001469.3, AP001652.1, AP001781.1, AP001880.2, AP001893.3,
AP001922.6, AP001972.4, AP002478.2, AP002761.2, AP002761.4, AP003031.1, AP003064.1, AP003068.1, AP003119.3, AP003128.1, AP003174.1, AP003306.1, AP003396.3, AP003419.3, AP003498.1, AP004609.1, AP004609.3, AP005137.2, AP005264.4, AP005329.3, AP005482.2, AP006621.1, AP1AR, AP1B1, AP1G2,
AP1M1, AP1S2, AP1S3, AP2A2, AP2B1, AP2M1, AP2S1, AP3B1, AP3B2, AP3D1, AP3M2, AP3S1, AP3S2, AP4B1, AP4E1, AP4M1, AP4S1, AP5B1, AP5S1, AP5Z1, APAF1, APBA1, APBB1, APBB2, APBB3,
API5, APLF, APLP2, APMAP, APOA1, APOA2, APOA5, APOB, APOBEC1, APOBEC3B, APOBEC3C, APOBEC3D, APOBEC3H, APOC1, APOC1P1, APOC2, APOC3, APOC4, APOE, APOF, APOH, APOL1, APOL2, APOL3, APOLD1,
APOO, APOOL, APPBP2, APRT, APTR, APTX, AQP10, AQP3, AQP6, AQP7, AQP8, AQR, ARAF, ARAP1, ARB2A, ARCN1, AREL1, ARF3, ARF4, ARF5, ARF6, ARFGAP1, ARFGAP2, ARFGEF2, ARFIP1,
ARFIP2, ARFRP1, ARG1, ARG2, ARGLU1, ARHGAP1, ARHGAP11A, ARHGAP11B-DT, ARHGAP12, ARHGAP17, ARHGAP21, ARHGAP22, ARHGAP23, ARHGAP24, ARHGAP25, ARHGAP26, ARHGAP29, ARHGAP31-AS1, ARHGAP33, ARHGAP4, ARHGAP40, ARHGAP45, ARHGDIA, ARHGDIB, ARHGEF1,
ARHGEF11, ARHGEF12, ARHGEF16, ARHGEF17, ARHGEF17-AS1, ARHGEF18, ARHGEF19, ARHGEF2, ARHGEF2-AS1, ARHGEF2-AS2, ARHGEF25, ARHGEF28, ARHGEF3, ARHGEF37, ARHGEF39, ARHGEF40, ARHGEF6, ARID1A, ARID1B, ARID2, ARID3A, ARID4A, ARID4B, ARID5B, ARIH1,
ARIH2, ARK2N, ARL1, ARL14EP, ARL14EPL, ARL17A, ARL2BP, ARL4A, ARL4D, ARL5A, ARL5B, ARL5C, ARL6IP1, ARL6IP6, ARL8A, ARL8B, ARLN, ARMC1, ARMC2, ARMC3, ARMC5, ARMC6, ARMC7, ARMC9, ARMCX6,
ARMH1, ARMH2, ARMH3, ARNT, ARPC1A, ARPC2, ARPC3, ARPC5, ARPC5L, ARPP19, ARRB1, ARRB2, ARRDC2, ARRDC3, ARRDC3-AS1, ARSA, ARSB, ARSF, ARSG, ARSK, ART1, ART4, ARTN, ARVCF, ARX,
ASAH1, ASAH2B, ASAP3, ASB1, ASB2, ASB6, ASB7, ASCC1, ASCC2, ASCC3, ASF1B, ASGR1, ASGR2, ASH1L, ASH2L, ASIC1, ASIC4, ASL, ASNS, ASNSD1, ASPDH, ASPH, ASPHD1, ASPSCR1, ASS1,
ASTE1, ASTL, ASXL1, ASXL2, ASXL3, ATAD2, ATAD2B, ATAD3A, ATAD3B, ATAD5, ATAT1, ATE1, ATF1, ATF2, ATF3, ATF4, ATF6, ATF6-DT, ATF7-NPFF, ATF7IP, ATF7IP2, ATG10, ATG12, ATG14, ATG16L1,
ATG16L2, ATG2A, ATG2B, ATG4B, ATG4D, ATG5, ATG7, ATG9A, ATL1, ATL2, ATM, ATMIN, ATN1, ATOSB, ATOX1, ATP10B, ATP10D, ATP11A, ATP13A1, ATP13A2, ATP13A3, ATP13A4, ATP1A1, ATP1A1-AS1, ATP1B1,
ATP1B3, ATP2A2, ATP2A3, ATP2B1, ATP2B4, ATP2C1, ATP5F1A, ATP5F1B, ATP5F1C, ATP5F1D, ATP5F1E, ATP5MC2, ATP5MC3, ATP5ME, ATP5MF, ATP5MF-PTCD1, ATP5MJ, ATP5PB, ATP5PF, ATP5PO, ATP6V0A1, ATP6V0A2, ATP6V0C, ATP6V0CP3, ATP6V0D1,
ATP6V0D1-DT, ATP6V0E1P1, ATP6V0E1P4, ATP6V0E2, ATP6V1A, ATP6V1B1-AS1, ATP6V1B2, ATP6V1D, ATP6V1E1, ATP6V1G2, ATP6V1G2-DDX39B, ATP7A, ATP7B, ATP8A2, ATP8B1, ATP8B1-AS1, ATP8B2, ATP8B3, ATP9A, ATP9B, ATPAF2, ATR, ATXN1, ATXN1L, ATXN2,
ATXN2L, ATXN7L1, ATXN7L3, ATXN7L3-AS1, AUH, AUP1, AURKA, AURKAIP1, AURKB, AUTS2, AVIL, AVL9, AVPI1, AXDND1, AXIN2, AZGP1, AZI2, AZIN1, B2M, B3GALT6, B3GAT3, B3GLCT, B3GNT2, B3GNT3, B3GNT4,
B4GALNT1, B4GALT1, B4GALT2, B4GALT3, B4GALT4, B4GALT5, B9D1, BAALC, BABAM1, BABAM2, BACC1, BACE1, BAG3, BAG4, BAG6, BAHCC1, BAIAP2, BAIAP2L1, BAIAP2L2, BAIAP3, BAK1, BAMBI, BANF1, BANP, BAP1,
BARD1, BARHL1, BATF, BATF2, BATF3, BAX, BAZ1B, BAZ2A, BAZ2B, BBC3, BBIP1, BBLN, BBOX1, BBS1, BBS12, BBS4, BCAM, BCAN, BCAN-AS2, BCAP29, BCAP31, BCAR1, BCAR3, BCAS1, BCAS2,
BCAS4, BCAT1, BCAT2, BCCIP, BCDIN3D, BCDIN3D-AS1, BCKDHA, BCKDK, BCL10, BCL2, BCL2L1, BCL2L11, BCL2L12, BCL2L13, BCL2L14, BCL2L2, BCL2L2-PABPN1, BCL3, BCL6, BCL6B, BCL7B, BCL7C, BCL9L, BCO2, BCOR,
BCR, BCRP2, BCRP3, BCRP7, BCRP8, BDH1, BDH2, BDNF, BDNF-AS, BDP1, BECN1, BEND3, BEND6, BEST1, BET1, BFAR, BFSP1, BFSP2-AS1, BHLHA15, BHLHE40, BHLHE40-AS1, BICD1, BICD1-AS1, BICD2, BICDL1,
BICRA, BICRAL, BIN1, BIN3, BIRC2, BIRC5, BIRC6, BIRC7, BIVM, BKGD, BLOC1S1, BLOC1S2, BLOC1S4, BLOC1S5, BLOC1S5-TXNDC5, BLOC1S6, BLTP2, BLTP3A, BLTP3B-DT, BLVRA, BMAL1, BMERB1, BMF, BMI1, BMP1,
BMP4, BMP8B, BMPR1A, BMS1, BMS1P1, BMS1P4, BMS1P4-AGAP5, BNC2, BNIP1, BNIP2, BNIP3L, BOD1, BOD1L1, BOK, BOLA1, BOLA3, BOLA3-DT, BORCS5, BORCS7, BORCS8, BPHL, BPI, BPIFB1, BPIFB2, BPNT2,
BPTF, BRAP, BRAT1, BRCA1, BRCA2, BRCC3, BRD1, BRD2, BRD3OS, BRD8, BRD9, BRF1, BRF2, BRI3, BRI3BP, BRICD5, BRIX1, BRK1, BRME1, BRMS1, BRPF3, BRSK2, BRWD1, BRWD3, BSDC1,
BSG, BSND, BSX, BTBD16, BTBD18, BTBD19, BTBD7, BTD, BTF3L4, BTG2, BTG2-DT, BTG3, BTK, BTN2A1, BUB3, BUD13, BUD13-DT, BUD31, BX284668.6, BZW1, BZW1-AS1, BZW2, C10orf55, C10orf88, C11orf21,
C11orf24, C11orf52, C11orf58, C11orf65, C11orf68, C11orf71, C11orf91, C12orf43, C12orf56, C12orf57, C12orf76, C13orf46, C14orf93, C15orf61, C16orf46-AS1, C16orf86, C16orf95-DT, C17orf75, C18orf32, C18orf54, C19orf12, C19orf25, C19orf38, C19orf44, C19orf47,
C19orf48P, C19orf53, C19orf67, C19orf73, C1D, C1GALT1, C1GALT1C1L, C1orf105, C1orf159, C1orf174, C1orf220, C1orf35, C1orf50, C1orf52, C1orf56, C1orf74, C1QBP, C1QTNF1, C1QTNF1-AS1, C1QTNF6, C1R, C1RL, C1RL-AS1, C1S, C2,
C21orf58, C2CD2L, C2CD3, C2CD4A, C2CD5, C2orf42, C2orf68, C2orf72, C2orf76, C2orf78, C2orf92, C3, C3orf38, C3orf52, C3orf86P, C4BPA, C4BPB, C4orf33, C4orf36, C4orf46, C5, C5AR1, C5orf15, C5orf22, C5orf47,
C6orf120, C6orf136, C6orf47, C6orf52, C6orf62, C6orf89, C7, C7orf25, C8A, C8B, C8G, C8orf33, C8orf44, C8orf76, C8orf82, C9, C9orf152, C9orf43, C9orf72, C9orf85, CA1, CA11, CA12, CA2, CA5A,
CA5BP1, CA8, CAAP1, CAB39, CAB39L, CABIN1, CABLES1, CABLES2, CABP1-DT, CACNA1A, CACNA1D, CACNA1G-AS1, CACNA2D4, CACNB1, CACNB3, CACNG7, CACUL1, CACYBP, CADM1, CADM2, CADPS, CADPS2, CALD1, CALM1, CALM2,
CALML4, CALR3, CALU, CAMK1, CAMK2B, CAMK2D, CAMK2G, CAMK2N1, CAMKMT, CAMLG, CAMP, CAMSAP1, CAMSAP3, CAMTA2, CAND1, CAP2, CAPG, CAPN15, CAPN2, CAPN3, CAPNS1, CAPRIN1, CAPRIN2, CAPS2, CAPZA1,
CAPZA2, CAPZB, CARD10, CARD14, CARD19, CARD8, CARF, CARHSP1, CARHSP1-DT, CARM1, CARMIL2, CARMIL2P1, CARMIL3, CARNMT1, CARS1, CARS2, CASC11, CASC18, CASC2, CASC3, CASD1, CASK, CASKIN1, CASKIN2, CASP10,
CASP2, CASP3, CASP4, CASP7, CASP8, CASP9, CASS4, CAST, CASTOR1, CASTOR3P, CASZ1, CAT, CATIP, CATSPER2P1, CATSPER4, CATSPERB, CATSPERD, CATSPERG, CAVIN2, CBFA2T2, CBFA2T3, CBFB, CBL, CBLC, CBLL1,
CBLN2, CBLN3, CBX1, CBX2, CBX3, CBX4, CBX7, CBX8, CC2D1A, CCAR1, CCAR2, CCBE1, CCDC102B, CCDC106, CCDC107, CCDC117, CCDC12, CCDC120, CCDC121, CCDC122, CCDC124, CCDC125, CCDC126, CCDC13-AS1, CCDC134,
CCDC137, CCDC137P1, CCDC138, CCDC14, CCDC142, CCDC144CP, CCDC146, CCDC148, CCDC150, CCDC154, CCDC157, CCDC159, CCDC162P, CCDC170, CCDC174, CCDC177, CCDC18, CCDC183, CCDC186, CCDC187, CCDC188, CCDC192, CCDC24, CCDC25, CCDC3,
CCDC34, CCDC38, CCDC40, CCDC42, CCDC43, CCDC47, CCDC51, CCDC57, CCDC59, CCDC6, CCDC66, CCDC68, CCDC69, CCDC71, CCDC74B, CCDC77, CCDC82, CCDC85A, CCDC86, CCDC86P2, CCDC88A, CCDC88B, CCDC88C, CCDC9, CCDC92,
CCDC92B, CCDC97, CCDC9B, CCL15, CCL16, CCL20, CCL23, CCL24, CCL26, CCL27, CCL3-AS1, CCM2, CCN2, CCN5, CCNA2, CCNB1, CCNB1IP1, CCNB3, CCNC, CCND1, CCND2, CCND3, CCNDBP1, CCNE1, CCNF,
CCNG1, CCNI, CCNJ, CCNL1, CCNL2, CCNP, CCNT1, CCNT2, CCP110, CCR10, CCR5AS, CCR7, CCRL2, CCSAP, CCSER2, CCT3, CCT4, CCT6A, CCT6B, CCT7, CCT7P2, CCZ1, CCZ1B, CD164, CD22,
CD276, CD2BP2, CD300LG, CD320, CD36, CD37, CD3D, CD46, CD55, CD59, CD63, CD68, CD7, CD70, CD72, CD74, CD8A, CD99, CD99P1, CDC123, CDC14A, CDC14B, CDC16, CDC20, CDC20-DT,
CDC23, CDC25A, CDC25B, CDC25C, CDC26, CDC27, CDC34, CDC37L1, CDC37L1-DT, CDC42, CDC42BPG, CDC42EP1, CDC42EP2, CDC42EP3, CDC42EP4, CDC42P1, CDC42SE1, CDC45, CDC50A, CDC6, CDC73, CDCA2, CDCA5, CDCA7, CDH15,
CDH23, CDH24, CDHR1, CDHR3, CDHR4, CDHR5, CDIN1, CDIP1, CDIPT, CDIPTOSP, CDK11A, CDK11B, CDK12, CDK13, CDK18, CDK19, CDK2AP1, CDK3, CDK4, CDK5, CDK5RAP1, CDK5RAP2, CDK5RAP3, CDK6, CDK6-AS1,
CDK7, CDK9, CDKAL1, CDKL1, CDKL3, CDKL4, CDKN1A, CDKN1B, CDKN2C, CDKN2D, CDPF1, CDRT15P3, CDS1, CDS2, CDT1, CDV3, CDYL, CDYL-AS1, CEACAM1, CEACAM16-AS1, CEACAM18, CEACAM21, CEBPB, CEBPB-AS1, CEBPD,
CEBPZ, CELF1, CELF3, CELF5, CELSR1, CELSR3, CENATAC, CENPA, CENPB, CENPBD1P, CENPH, CENPL, CENPP, CENPQ, CENPT, CENPU, CENPV, CENPW, CENPX, CEP104, CEP112, CEP120, CEP128, CEP131, CEP162,
CEP164, CEP170, CEP170B, CEP192, CEP20, CEP250, CEP295NL, CEP350, CEP41, CEP55, CEP76, CEP78, CEP85, CEP89, CEP95, CEPT1, CERCAM, CERS2, CERS4, CERS5, CERS6, CES1, CES2, CES3, CES4A,
CETN2, CETN3, CETN3-AS1, CFAP157, CFAP20, CFAP20DC, CFAP210, CFAP221, CFAP251, CFAP276, CFAP298, CFAP298-TCP10L, CFAP299, CFAP36, CFAP410, CFAP46, CFAP52, CFAP54, CFAP57, CFAP61, CFAP65, CFAP65-AS1, CFAP68, CFAP69, CFAP74,
CFAP97, CFAP97P1, CFB, CFD, CFDP1, CFHR4, CFL1, CFLAR, CFLAR-AS1, CFP, CGB1, CGB2, CGGBP1, CGN, CGNL1, CGRRF1, CHAF1A, CHAMP1, CHCHD1, CHCHD10, CHCHD2, CHCHD3, CHCHD6, CHCHD7, CHCT1,
CHD1, CHD1L, CHD2, CHD3, CHD6, CHD8, CHD9, CHD9NB, CHDH, CHEK1, CHEK2, CHERP, CHI3L2, CHIC2, CHID1, CHILL1, CHIT1, CHKA, CHKB, CHKB-DT, CHLSN, CHML, CHMP1A, CHMP1B, CHMP2A,
CHMP4A, CHMP4B, CHMP6, CHN2, CHORDC1, CHP1, CHPF, CHPF2, CHPT1, CHRAC1, CHRNA2, CHRNA4, CHRNA5, CHRNB1, CHRNB4, CHRND, CHST13, CHST15, CHST2, CHST7, CHST8, CHSY1, CHTF8, CHUK, CIAO2A,
CIAO2B, CIAO3, CIAPIN1, CIB1, CIB2, CIB4, CIC, CIDEC, CIDECP1, CILK1, CILP, CIMIP2C, CIMIP5, CIMIP6, CIMIP7, CINP, CIP2A, CIPC, CIRBP, CIRSR, CISD1, CIT, CITED2, CITED4, CIZ1,
CKAP2, CKAP2-DT, CKAP5, CKB, CKMT2-AS1, CKS1B, CLASP1, CLASP2, CLASRP, CLCA1, CLCA2, CLCF1, CLCN3, CLCN6, CLCN7, CLCNKA, CLDN10-AS1, CLDN12, CLDN14, CLDN14-AS1, CLDN15, CLDN19, CLDN2, CLDN23, CLDN6,
CLDN7, CLDN9, CLEC16A, CLEC18C, CLGN, CLIC1, CLIC3, CLIC4, CLINT1, CLIP1, CLIP2, CLK1, CLK2, CLK3, CLK4, CLMN, CLN3, CLN5, CLN6, CLN8, CLN8-AS1, CLNS1A, CLP1, CLPB, CLPP,
CLPTM1L, CLPX, CLSPN, CLSTN1, CLSTN3, CLTA, CLTB, CLTC, CLU, CLUH, CLUL1, CLYBL, CMC1, CMC2, CMC4, CMTM3, CMTM8, CMTR1, CMTR2, CNBD2, CNBP, CNEP1R1, CNGA3, CNGB1, CNIH1,
CNIH2, CNIH3, CNKSR3, CNN3, CNNM2, CNNM3, CNNM4, CNOT1, CNOT10, CNOT11, CNOT12, CNOT2, CNOT7, CNOT8, CNOT9, CNP, CNPPD1, CNPY2, CNPY4, CNR2, CNRIP1, CNST, CNTD1, CNTNAP1, CNTNAP5,
CNTNAP5-DT, CNTRL, CNTROB, COA1, COA3, COA5, COA6, COA6-AS1, COA7, COASY, COBLL1, COG1, COG2, COG3, COG5, COG7, COG8, COIL, COL16A1, COL18A1-AS2, COL22A1, COL27A1, COL2A1, COL4A2, COL4A3,
COL7A1, COL9A2, COL9A3, COLEC11, COLQ, COMMD1, COMMD10, COMMD2, COMMD3, COMMD3-BMI1, COMMD4, COMMD6, COMMD8, COMMD9, COMT, COMTD1, COP1, COPA, COPB1, COPB2, COPB2-DT, COPG1, COPS2, COPS4, COPS5,
COPS6, COPS7A, COPS7B, COPS8, COPS8-DT, COPS9, COPZ1, COPZ2, COQ10A, COQ3, COQ4, COQ5, COQ7, COQ7-DT, COQ8A, COQ8B, COQ9, CORO1A, CORO1C, CORO2A, CORO6, CORO7, CORO7-PAM16, COSMOC, COTL1,
COX11, COX16, COX17, COX18, COX20, COX4I1, COX5A, COX6B1, COX6C, COX6CP7, COX7A2, COX8A, COXFA4, COXFA4L3, CP, CPAMD8, CPB2, CPD, CPE, CPEB2, CPEB2-DT, CPEB3, CPEB4, CPED1, CPLX1,
CPLX2, CPN2, CPNE1, CPNE2, CPNE6, CPNE8, CPOX, CPPED1, CPQ, CPS1, CPSF1, CPSF2, CPSF4, CPT1A, CPT1B, CPT1C, CPT2, CPTP, CPVL, CPXM1, CRABP2, CRACD, CRACR2B, CRADD, CRAMP1
